Organism: Candida tropicalis MYA-3404
Source: Gene Ontology annotations
Aspect: cellular component
Evidence codes: IEA electronic annotation

Genes annotated directly (1):
- SPA2 (Spa2p): part of, IEA

GO term: cellular bud neck polarisome
Protein complex that has a role in determining cell polarity, found at the neck of a fungal bud before and during cytokinesis.
Identifier: GO:0031560
Parent terms: is a polarisome; part of cellular bud neck
